ATP-citrate synthase (ACLY)
Therapeutic Target Database, successful target

Gene: ACLY
Synonyms: Citrate cleavage enzyme; ATP-citrate (pro-S-)-lyase; ACL
Class: Acyltransferase
EC number: EC 2.3.3.8
Function: ATP-citrate synthase is the primary enzyme responsible for the synthesis of cytosolic acetyl-CoA in many tissues. Has a central role in de novo lipid synthesis. In nervous tissue it may be involved in the biosynthesis of acetylcholine.

Drugs by highest clinical status
Approved: Bempedoic acid (inhibitor)
Investigative: SB-201076 (inhibitor); (-)-hydroxycitrate (inhibitor)
